# lipid transport involved in lipid storage

Organism: Sus scrofa
Source: Gene Ontology annotations
Aspect: biological process
Evidence codes: IEA electronic annotation

The directed movement of lipids into cells that is part of their accumulation and maintenance.

Genes annotated directly (1):
- APOE (apolipoprotein E): involved in, IEA

Further genes annotated to more specific terms (1):
- STARD4 (StAR related lipid transfer domain containing 4)

Identifier: GO:0010877
Parent terms: is a lipid transport; part of lipid storage
Child terms with annotated genes: cholesterol transport involved in cholesterol storage (1)
